# response to alkaline pH (GO:0010446)

Organism: Caenorhabditis elegans
Source: WormEnrichr library GO Biological Process 2018
Set type: genes annotated to a Gene Ontology biological process

Genes (9):
tax-6, gcy-14, pde-3, pde-5, pde-2, pde-1, dyf-3, ncs-1, che-1
